Organism: Homo sapiens
Source: Gene Ontology annotations
Aspect: molecular function
Evidence codes: IEA electronic annotation; TAS traceable author statement

Genes annotated directly (2):
- NAT1 (N-acetyltransferase 1): enables, TAS; IEA
- NAT2 (N-acetyltransferase 2): enables, TAS; IEA

Further genes annotated to more specific terms (27):
GLUL, HHAT, YKT6, ZDHHC1, ZDHHC11, ZDHHC11B, ZDHHC12, ZDHHC13, ZDHHC14, ZDHHC15, ZDHHC16, ZDHHC17, ZDHHC18, ZDHHC19, ZDHHC2, ZDHHC20, ZDHHC21, ZDHHC22, ZDHHC23, ZDHHC24, ZDHHC3, ZDHHC4, ZDHHC5, ZDHHC6, ZDHHC7,
ZDHHC8, ZDHHC9

GO term: protein-cysteine S-acyltransferase activity
Catalysis of the transfer of an acyl group to a sulfur atom on the cysteine of a protein molecule.
Identifier: GO:0019707
Parent terms: is a acyltransferase activity, transferring groups other than amino-acyl groups; is a catalytic activity, acting on a protein
Child terms with annotated genes: protein-cysteine S-myristoyltransferase activity (6); protein-cysteine S-palmitoyltransferase activity (27); protein-cysteine S-stearoyltransferase activity (7)
